Gene list: Suramin
Species: Homo sapiens
Database: Harmonizome dataset HMDB Metabolites of Enzymes
Link: http://www.hmdb.ca/metabolites/HMDB15582
Set type: metabolite
Association: protein-metabolite associations by manual literature curation
Measurement: association by literature curation

Genes (7):
- PLA2G4A (phospholipase A2 group IVA)
- ARSA (arylsulfatase A)
- FSHR (follicle stimulating hormone receptor)
- PLA2G2A (phospholipase A2 group IIA)
- SIRT5 (sirtuin 5)
- P2RY2 (purinergic receptor P2Y2)
- RYR1 (ryanodine receptor 1)
